riboflavin metabolic process
Escherichia coli K-12, Gene Ontology annotations

The chemical reactions and pathways involving riboflavin (vitamin B2), the precursor for the coenzymes flavin mononucleotide (FMN) and flavin adenine dinucleotide (FAD).

Identifier: GO:0006771
Synonyms: riboflavin metabolism; vitamin B2 metabolic process; vitamin B2 metabolism; vitamin G metabolic process; vitamin G metabolism
Parent terms: is a flavin-containing compound metabolic process
Child terms with annotated genes: riboflavin biosynthetic process (9)
Aspect: biological process
Evidence codes: IBA biological aspect of ancestor

Genes annotated directly (1):
- ribF (bifunctional riboflavin kinase/FMN adenylyltransferase): involved in, IBA

Further genes annotated to more specific terms (8):
- ribB (3,4-dihydroxy-2-butanone-4-phosphate synthase)
- ribC (riboflavin synthase)
- yigB (5-amino-6-(5-phospho-D-ribitylamino)uracil phosphatase)
- ribE (6,7-dimethyl-8-ribityllumazine synthase)
- ybjI (5-amino-6-(5-phospho-D-ribitylamino)uracil phosphatase)
- ybiA (N-glycosidase YbiA)
- ribD (fused diaminohydroxyphosphoribosylaminopyrimidine deaminase/5-amino-6-(5-phosphoribosylamino)uracil reductase)
- ribA (GTP cyclohydrolase 2)
